Disease: dystonia 23
Species: Homo sapiens
Database: GenCC gene-disease validity submissions
Identifier: MONDO:0013928

Genes (1):
- CIZ1 (CDKN1A interacting zinc finger protein 1): moderate (unknown, Genomics England PanelApp)
